Organism: Homo sapiens
Source: Enrichr library PFOCR Pathways 2023
Set type: genes read from a pathway figure of a published paper
Resource: https://pfocr.wikipathways.org/

Genes (13):
CD28, CD4, FOS, JUN, LCK, MTOR, MYC, PDK1, PYY, REL, RICTOR, VAV1, ZAP70

Gene set: PMC5872179 F2
Study: PMC5872179
